# interleukin-1 type I receptor antagonist activity (GO:0045352)

Organism: Mus musculus
Source: miEAA, GO Annotations indirect mature

microRNAs (4):
mmu-miR-125a-5p, mmu-miR-125b-5p, mmu-miR-351-5p, mmu-miR-670-5p
